Pathway: Alzheimer disease-amyloid secretase pathway
Species: Homo sapiens
Database: PANTHER Pathway, Enrichment Map gene sets
Identifier: P00003

Genes (50):
- KLC2 (kinesin light chain 2)
- PRKCQ (protein kinase C theta)
- BACE2 (beta-secretase 2)
- APBA3 (amyloid beta precursor protein binding family A member 3)
- KAT5 (lysine acetyltransferase 5)
- MAPK11 (mitogen-activated protein kinase 11)
- PRKCE (protein kinase C epsilon)
- MAPK15 (mitogen-activated protein kinase 15)
- MAPK12 (mitogen-activated protein kinase 12)
- PRKCB (protein kinase C beta)
- KLC1 (kinesin light chain 1)
- MAPK8 (mitogen-activated protein kinase 8)
- PRKCI (protein kinase C iota)
- PKN1 (protein kinase N1)
- MAPK7 (mitogen-activated protein kinase 7)
- CACNA1C (calcium voltage-gated channel subunit alpha1 C)
- CACNB1 (calcium voltage-gated channel auxiliary subunit beta 1)
- CACNB2 (calcium voltage-gated channel auxiliary subunit beta 2)
- PRKCA (protein kinase C alpha)
- MAPK10 (mitogen-activated protein kinase 10)
- APP (amyloid beta precursor protein)
- PKN3 (protein kinase N3)
- MAPK6 (mitogen-activated protein kinase 6)
- MAPK14 (mitogen-activated protein kinase 14)
- PKN2 (protein kinase N2)
- PRKCG (protein kinase C gamma)
- PSEN2 (presenilin 2)
- NCSTN (nicastrin)
- APH1B (aph-1B gamma-secretase subunit)
- PSEN1 (presenilin 1)
- MAPK1 (mitogen-activated protein kinase 1)
- KLC3 (kinesin light chain 3)
- BACE1 (beta-secretase 1)
- CACNA1S (calcium voltage-gated channel subunit alpha1 S)
- PSENEN (presenilin enhancer, gamma-secretase subunit)
- CACNA1D (calcium voltage-gated channel subunit alpha1 D)
- MAPK3 (mitogen-activated protein kinase 3)
- PRKCD (protein kinase C delta)
- MAPK4 (mitogen-activated protein kinase 4)
- CHRNA7 (cholinergic receptor nicotinic alpha 7 subunit)
- PRKCZ (protein kinase C zeta)
- ADAM17 (ADAM metallopeptidase domain 17)
- MAPK13 (mitogen-activated protein kinase 13)
- CHRFAM7A (CHRNA7 (exons 5-10) and FAM7A (exons A-E) fusion)
- KLC4 (kinesin light chain 4)
- APBA2 (amyloid beta precursor protein binding family A member 2)
- CACNA1F (calcium voltage-gated channel subunit alpha1 F)
- MAPK9 (mitogen-activated protein kinase 9)
- PRKCH (protein kinase C eta)
- APBA1 (amyloid beta precursor protein binding family A member 1)
